TAF2
Homo sapiens, miEAA, miRTarBase mature

microRNAs (9):
- hsa-miR-6853-3p
- hsa-miR-375-3p
- hsa-miR-6739-3p
- hsa-miR-181a-5p
- hsa-miR-651-3p
- hsa-miR-3148
- hsa-miR-1206
- hsa-miR-6844
- hsa-miR-4803
